Organism: Caenorhabditis elegans
Source: WormBase phenotype annotations

Genes whose perturbation gives this phenotype (36):
- K02F3.16: (allele) WBPaper00035891
- daf-16 (Forkhead box protein O): (RNAi) WBPaper00035479
- cox-5B (COX5B-domain-containing protein): (RNAi) WBPaper00050412
- cdc-42 (Cell division control protein 42 homolog): (RNAi) WBPaper00047105
- fbf-1 (Fem-3 mRNA-binding factor 1): (allele) WBPaper00041558
- lin-65 (ML domain-containing protein;RING-type domain-containing protein;uncharacterized protein): (allele) WBPaper00050412
- hlh-8 (Twist-related protein): (allele) WBPaper00036744
- H12I13.7: (allele) WBPaper00041558
- aak-2 (5'-AMP-activated protein kinase catalytic subunit alpha-2): (allele) WBPaper00045372
- daf-2 (Insulin-like receptor subunit beta;Protein kinase domain-containing protein;receptor protein-tyrosine kinase): (allele) WBPaper00039871
- rpm-1 (E3 ubiquitin-protein ligase rpm-1): (allele) WBPaper00036408
- hlh-3 (Helix-loop-helix protein 3): (allele) WBPaper00031977
- lin-14 (Protein lin-14): (allele) WBPaper00026761
- F21H12.11: (allele) WBPaper00041558
- F59G1.10 (ncRNA): (allele) WBPaper00026761
- calu-1 (EF-hand domain-containing protein;Reticulocalbin-3): (allele) WBPaper00035135
- F59G1.12 (ncRNA): (allele) WBPaper00026761
- fem-1 (Sex-determining protein fem-1): (allele) WBPaper00039871
- mrg-1 (Mortality factor related protein 1): (allele) WBPaper00056796
- F59G1.13 (ncRNA): (allele) WBPaper00026761
- zip-2 (Transcription factor zip-2): (allele) WBPaper00035891
- nhr-67 (Nuclear hormone receptor family member nhr-67): (RNAi) WBPaper00041549
- mig-21 (Abnormal cell migration protein 21): (allele) WBPaper00040419
- clk-1 (NADPH-dependent 3-demethoxyubiquinone 3-hydroxylase, mitochondrial): (RNAi) WBPaper00033449
- tlf-1 (TATA box-binding protein-like 1): (RNAi) WBPaper00004352
- mdt-15 (Mediator of RNA polymerase II transcription subunit 15): (allele) WBPaper00031850
- let-7 (ncRNA): (allele) WBPaper00032489
- lin-4 (ncRNA): (allele) WBPaper00026761
- F26E4.14 (ncRNA): (RNAi) WBPaper00050412
- sek-1 (Dual specificity mitogen-activated protein kinase kinase sek-1): (allele) WBPaper00035891
- T25C12.11 (ncRNA): (allele) WBPaper00026761
- max-2 (Serine/threonine-protein kinase max-2;non-specific serine/threonine protein kinase): (RNAi) WBPaper00047105
- met-2 (Histone-lysine N-methyltransferase met-2): (allele) WBPaper00050412
- F59G1.4 (LisH domain-containing protein;VQ domain-containing protein): (allele) WBPaper00026761
- skn-1 (BZIP domain-containing protein;Protein skinhead-1): (RNAi) WBPaper00028492; (RNAi) WBPaper00034757
- pop-1 (Protein pop-1): (RNAi) WBPaper00028492

Further genes annotated to more specific terms (239):
nrd-1 mdt-22 aly-2 hpl-2 pek-1 Y57G11C.1147 mlt-10 rsp-6 pept-1 lid-1 mdh-1 npr-35 C45E1.5 sel-8 ned-8 pdr-1 hel-1 ncbp-2 21ur-14235 eef-1G ints-6 rbm-28 eat-6 sma-6 ZK355.8
sex-2 fat-2 rle-1 R13H8.6 gld-1 dlc-1 hda-1 Y54G11A.24 mce-1 Y54G11A.22 clec-178 gas-1 atf-6 bli-3 nol-6 unc-119 fum-1 F17C11.14 egl-15 lin-59 ctl-3 ins-7 eef-2 sams-5 smk-1
hsp-60 sdc-2 odr-7 R13H8.3 cye-1 aars-2 ergo-1 nhr-49 ncbp-1 daf-15 elo-2 dpy-21 ndx-4 mes-4 pks-1 sod-3 lin-35 akt-1 lin-15A C30H6.9 mdl-1 gsk-3 Y47G6A.36 sel-11 mccc-1
uaf-2 mex-1 pmt-1 21ur-13624 R13H8.4 spg-7 rrf-3 ddl-1 mmcm-1 mthf-1 ctl-2 eif-2Bdelta aha-1 daf-14 eri-1 spn-4 ain-2 sex-1 nuo-3 kin-29 dpy-27 ifg-1 lin-15 prg-1 fbxl-3
nuo-6 gcst-1 sam-4 hif-1 kri-1 ddb-1 pptr-1 nars-1 vhl-1 daf-3 21ur-14359 aptf-1 eri-9 oxy-4 frh-1 pmk-1 egl-9 sma-3 sup-26 pha-4 eif-1 uaf-1 F17C11.15 etfa-1 aak-1
ubl-5 nrde-3 arr-1 nhr-10 utx-1 hus-1 xrn-2 nhr-64 mex-5 Y60C6A.2 fat-6 hlh-11 C08A9.3 pink-1 ins-8 rpt-4 hlh-29 ire-1 mep-1 pccb-1 duox-2 cpsf-1 sams-1 dcr-1 pdp-1
acdh-11 cdk-9 hsf-1 daf-7 tbp-1 eef-1A.2 fat-7 21ur-11223 smg-6 rpn-2 smg-1 daf-11 metr-1 pigb-1 fem-3 dve-1 cep-1 mex-6 mafr-1 lin-15B sqrd-1 eri-3 ell-1 cids-1 nxt-1
klo-1 xbp-1 smf-3 hsp-4 elt-2 glp-4 rab-10 rme-2 C15H11.11 fah-1 set-16 cpsf-4 let-363 ada-2 sbp-1 wdr-23 mdt-6 daf-18 daf-12 ctl-1 C37A2.t1 pcyt-1 cul-4 cdf-2 ant-1.1
djr-1.1 mtl-2 chk-1 ceh-39 glp-1 eif-1.A unc-40 T08G5.1 hlh-30 cbp-1 larp-1 eef-1A.1 pry-1 haf-1 eif-6 cids-2 klo-2 pas-5 T27A1.3 nxf-1 Y57E12AL.6 eef-1B.1 prp-8 atfs-1 atgl-1
hsp-6 unc-85 acdh-1 smg-2 xpo-1 hlh-28 ddl-2 nrps-1 gpa-3 Y47G6A.15 R13H8.5 ndab-1 brf-1 K01G5.13

Phenotype: mRNA expression variant
Variations in the biogenesis and stability of messenger RNA molecules compared to control.
Identifier: WBPhenotype:0000114
Parent terms: is a RNA expression variant
Child terms with annotated genes: mRNA levels increased (166); mRNA levels reduced (139); mRNA export variant (7); mRNA expression ectopic (5)
